Organism: Homo sapiens
Source: miEAA, miRPathDB GO Biological process mature

microRNAs (2):
- hsa-miR-193b-3p
- hsa-miR-215-5p

microRNA set: nuclear DNA replication
